Organism: Homo sapiens
Source: Probes & Drugs

Targets (4):
- CYSLTR2 (cysteinyl leukotriene receptor 2): biochemical pActivity 5.35
- EGLN1 (egl-9 family hypoxia inducible factor 1): cellular pActivity 8.31
- EGLN2 (egl-9 family hypoxia inducible factor 2): cellular pActivity 8.44
- EGLN3 (egl-9 family hypoxia inducible factor 3): cellular pActivity 8.09

Compound: PD190115
